Organism: Caenorhabditis elegans
Source: WormBase phenotype annotations

Genes whose perturbation gives this phenotype (37):
- apc-1 (Anaphase-promoting complex subunit 1): (allele) WB:WBVar00000194
- cye-1 (G1/S-specific cyclin-E): (allele) WBPaper00004382
- evl-12: (allele) WB:WBVar00000199
- evl-13: (allele) WB:WBVar00000197
- evl-14 (Cnd1 domain-containing protein): (allele) WB:WBVar00000186
- evl-15: (allele) WB:WBVar00000212
- evl-16: (allele) WB:WBVar00000183
- evl-17: (allele) WB:WBVar00000184
- evl-18 (Cell division control protein 45 homolog): (allele) WB:WBVar00000205
- evl-19: (allele) WB:WBVar00000188
- evl-20 (ADP-ribosylation factor-like protein 2): (allele) WB:WBVar00000193
- evl-21: (allele) WB:WBVar00000210
- evl-23: (allele) WB:WBVar00000196
- evl-24: (allele) WB:WBVar00000211
- evl-4: (allele) WB:WBVar00000191
- evl-6: (allele) WB:WBVar00000208
- evl-7: (allele) WB:WBVar00000198
- evl-8: (allele) WB:WBVar00000192
- evl-9: (allele) WB:WBVar00000209
- fos-1 (Transcription factor fos-1): (allele) WB:WBVar00000195
- fzr-1 (Fizzy-related protein homolog): (RNAi) WBPaper00024252
- fzy-1 (WD repeat-containing protein fzy-1): (RNAi) WBPaper00024252
- gale-1 (UDP-glucose 4-epimerase): (allele) WBPaper00045849
- let-418 (Protein let-418): (allele) WB:WBVar00000202
- lin-11 (Protein lin-11): (allele) WBPaper00005357; (allele) WBPaper00041660
- lin-17 (Frizzled-4): (allele) WBPaper00005357
- mat-3 (Cell division cycle protein 23 homolog): (allele) WBPaper00024252
- sqv-1 (UDP-glucuronate decarboxylase): (allele) WBPaper00005540; (allele) WB:WBVar00090575
- sqv-2 (Beta-1,3-galactosyltransferase sqv-2): (allele) WBPaper00005800; (allele) WB:WBVar00090581
- sqv-3 (Xylosylprotein 4-beta-galactosyltransferase): (allele) WB:WBVar00090578
- sqv-4 (UDP-glucose 6-dehydrogenase): (allele) WBPaper00005541
- sqv-5 (Chondroitin sulfate synthase sqv-5;Hexosyltransferase): (allele) WBPaper00005867; (RNAi) WBPaper00025169
- sqv-6 (Xylosyltransferase sqv-6;protein xylosyltransferase): (allele) WBPaper00005800
- sqv-7 (UDP-sugar transporter sqv-7): (allele) WB:WBVar00090595
- ZC247.1 (63 kDa sperm flagellar membrane protein): (allele) WBPaper00005357
- ZC247.2 (DUF4704 domain-containing protein): (allele) WBPaper00005357
- ZC247.6 (ncRNA): (allele) WBPaper00005357

Further genes annotated to more specific terms (2):
pst-1, sqv-8

Phenotype: vulval invagination variant L4
The characteristic Christmas-tree shaped invagination formed by the terminal vulval cells at the mid-late L4 stage is altered.
Identifier: WBPhenotype:0000510
Parent terms: is a vulva morphology variant; is a vulva development variant
Child terms with annotated genes: squashed vulva (9)
